memory
Homo sapiens, Gene Ontology annotations

The activities involved in the mental information processing system that receives (registers), modifies, stores, and retrieves informational stimuli. The main stages involved in the formation and retrieval of memory are encoding (processing of received information by acquisition), storage (building a permanent record of received information as a result of consolidation) and retrieval (calling back the stored information and use it in a suitable way to execute a given task).

Identifier: GO:0007613
Parent terms: is a learning or memory
Child terms with annotated genes: short-term memory (9); long-term memory (28); medium-term memory (1)
Aspect: biological process
Evidence codes: IBA biological aspect of ancestor; IDA direct assay; IEA electronic annotation; IGI genetic interaction; IMP mutant phenotype; ISS sequence or structural similarity; NAS non-traceable author statement; TAS traceable author statement

Genes annotated directly (12):
- PSEN1 (presenilin 1): involved in, IGI with APP PMID:11880515
- LGMN (legumain): involved in, IEA; ISS PMID:25326800
- PPP3CB (protein phosphatase 3 catalytic subunit beta): involved in, TAS PMID:21531385
- SLC6A1 (solute carrier family 6 member 1): acts upstream of, ISS; ISS (happens during juvenile stage)
- CHRNA7 (cholinergic receptor nicotinic alpha 7 subunit): involved in, NAS PMID:10681545; ISS
- CHRNB2 (cholinergic receptor nicotinic beta 2 subunit): involved in, IMP PMID:15964197
- VLDLR (very low density lipoprotein receptor): involved in, TAS PMID:7550352
- APP (amyloid beta precursor protein): involved in, IGI with ComplexPortal:CPX-1134 PMID:11140685; IGI with ComplexPortal:CPX-1134 (occurs in hippocampal formation) PMID:19118188
- TREM2 (triggering receptor expressed on myeloid cells 2): acts upstream of positive effect, IMP PMID:29518357; IDA (occurs in cerebrospinal fluid) PMID:31462511
- INSR (insulin receptor): involved in, TAS PMID:19188609
- PLCB1 (phospholipase C beta 1): involved in, ISS; IBA; IEA
- MAPT (microtubule associated protein tau): involved in, IMP PMID:20655099

Genes annotated directly: involved in, ISS; IEA (19):
- ATAD1 (ATPase family AAA domain containing 1)
- ATXN1 (ataxin 1)
- ATXN1L (ataxin 1 like)
- CIC (capicua transcriptional repressor)
- DRD1 (dopamine receptor D1)
- EIF4EBP2 (eukaryotic translation initiation factor 4E binding protein 2)
- FGF13 (fibroblast growth factor 13)
- GHSR (growth hormone secretagogue receptor)
- KLK8 (kallikrein related peptidase 8)
- MAP1A (microtubule associated protein 1A)
- NETO1 (neuropilin and tolloid like 1)
- PLK2 (polo like kinase 2)
- PTN (pleiotrophin)
- SHISA7 (shisa family member 7)
- SLC8A2 (solute carrier family 8 member A2)
- SLC8A3 (solute carrier family 8 member A3)
- SYT11 (synaptotagmin 11)
- TAFA2 (TAFA chemokine like family member 2)
- YTHDF1 (YTH N6-methyladenosine RNA binding protein F1)

Genes annotated directly: involved in, IEA (17):
FEN1, SLC1A1, KAT2B, JPH3, SYT4, SLC6A4, CEBPB, KCNK2, CREB1, FOXO6, KCNK4, HTR2A, ABCC8, BLOC1S6, PGRMC1, TUBA1A, OXT

Genes annotated directly: involved in, ISS (6):
- ABCA7 (ATP binding cassette subfamily A member 7)
- ADCY8 (adenylate cyclase 8)
- MUSK (muscle associated receptor tyrosine kinase)
- SCN2A (sodium voltage-gated channel alpha subunit 2)
- SHANK3 (SH3 and multiple ankyrin repeat domains 3)
- TH (tyrosine hydroxylase)

Complexes and other annotated entities (1):
- Amyloid-beta protein 42 oligomeric complex: involved in, IGI with APP PMID:11140685; IGI with APP (occurs in CA1 field of hippocampus) PMID:19118188; IGI with UniProtKB:P70580 PMID:25390368

Further genes annotated to more specific terms (33):
ACSS2 ADNP APOE ARC CALB1 CAMK2N1 CAMK4 CPEB3 CUX2 DRD2 EGR1 EIF2AK4 FOS GRIA1 KAT2A LCN2 LDLR LRRN4 MDK NFATC4 NPAS4 NTF4 PJA2 PRNP RASGRF1
RELN RGS14 SERPINF1 SHANK1 SLC2A4 SRF TAC1 TACR1
